NLS-bearing protein import into nucleus (GO:0006607)
Danio rerio, FishEnrichr library GO Biological Process 2018

Set type: genes annotated to a Gene Ontology biological process

Genes (11):
- dzip1 (DAZ interacting zinc finger protein 1)
- ipo4 (importin 4)
- ipo5 (importin 5)
- kpna1 (karyopherin subunit alpha 1)
- kpna5 (karyopherin subunit alpha 5)
- kpna6 (karyopherin subunit alpha 6)
- kpnb1 (karyopherin subunit beta 1)
- nup35 (nucleoporin 35)
- si:ch1073-55a19
- tnpo1 (transportin 1)
- tnpo2a (transportin 2a)
